# MRPL4

Organism: Homo sapiens
Source: miEAA, NPInter mature

microRNAs (3):
- hsa-miR-1306-3p
- hsa-miR-193b-3p
- hsa-miR-665
